Organism: Rattus norvegicus
Source: Rat Genome Database disease ontology annotations
Evidence codes: ISO sequence orthology

Genes annotated directly (1):
- Vamp1 (vesicle-associated membrane protein 1): ISO from OMIM

Disease: Congenital Myasthenic Syndrome 25
Identifier: DOID:9004718
Synonyms: CMS25; presynaptic congenital myasthenic syndrome 25
Parent terms: is a congenital myasthenic syndrome
